RCN2 (Saccharomyces cerevisiae): relations recorded in curated interaction databases

RCN2 interacts with ART5 (IntAct) [PMID 17559233]; ATG13 (IntAct) [PMID 17559233]; CDC25 (IntAct) [PMID 17559233]; CDH1 (IntAct) [PMID 17559233]; HAP2 (IntAct) [PMID 16554755]; HLR1 (IntAct) [PMID 17559233]; LRE1 (IntAct) [PMID 17559233]; LSP1 (IntAct) [PMID 17559233]; MAF1 (IntAct) [PMID 17559233]; MCM10 (IntAct) [PMID 17559233]; MHP1 (IntAct) [PMID 17559233]; MKS1 (IntAct) [PMID 17559233]; NAB2 (BioGRID) [PMID 19840948]; NPR1 (IntAct) [PMID 17559233]; PEF1 (IntAct) [PMID 17559233]; PTK1 (IntAct) [PMID 17559233]; PTK2 (IntAct) [PMID 17559233]; RAI1 (IntAct) [PMID 17559233]; RBL2 (IntAct) [PMID 17559233]; ROD1 (IntAct) [PMID 17559233]; RPS3 (IntAct) [PMID 17559233]; SAP1 (IntAct) [PMID 17559233]; SLX4 (IntAct) [PMID 17559233]; SND1 (IntAct) [PMID 17559233]; SNT1 (IntAct) [PMID 17559233].
RCN2 interacts with SSA1 (IntAct) [PMID 17559233]; SSA2 (IntAct) [PMID 17559233]; SYT1 (IntAct) [PMID 17559233]; TAF6 (BioGRID) [PMID 11283351]; UTP6 (IntAct) [PMID 17559233]; XBP1 (IntAct) [PMID 17559233].